GO term: uracil DNA N-glycosylase activity
Species: Xenopus tropicalis
Database: Gene Ontology annotations
Description: Catalysis of the cleavage of the N-C1' glycosidic bond between the damaged DNA base and the deoxyribose sugar, releasing a free base and leaving an apyrimidinic (AP) site. Enzymes with this activity recognize and remove uracil bases in DNA that result from the deamination of cytosine or the misincorporation of dUTP opposite an adenine.
Identifier: GO:0004844
Synonyms: uracil-DNA glycosylase activity
Parent terms: is a deaminated base DNA N-glycosylase activity
Child terms with annotated genes: single-strand selective uracil DNA N-glycosylase activity (1)
Aspect: molecular function
Evidence codes: IBA biological aspect of ancestor; IEA electronic annotation

Genes annotated directly (3):
- tdg (thymine DNA glycosylase): enables, IBA
- ung (uracil DNA glycosylase): enables, IEA; IBA
- smug1 (single-strand-selective monofunctional uracil-DNA glycosylase 1): enables, IBA
